Pathway: 4-hydroxyphenylpyruvate biosynthesis
Species: Saccharomyces cerevisiae
Database: YeastCyc, ConsensusPathDB

Genes (1):
- ARO8 (bifunctional 2-aminoadipate transaminase/aromatic-amino-acid:2-oxoglutarate transaminase)
